Organism: Caenorhabditis elegans
Source: Alliance of Genome Resources curated wild-type expression

Genes expressed here (3):
- lin-12 (lin-12/Notch intracellular domain): (Nematoda Life Stage, in situ reporter) PMID:8647389
- sem-2 (Transcription factor sem-2): (Nematoda Life Stage, in situ reporter) PMID:21307099
- fozi-1 (Formin-homology and zinc finger domains protein 1): (Nematoda Life Stage, immunohistochemistry) PMID:17138663

Structure: M.vlpap
Post-embryonic cell of pedigree M.vlpap.
Identifier: WBbt:0007189
Parent terms: is a post-embryonic cell; is a VLL muscle; is a body wall muscle cell from M lineage
